Organism: Homo sapiens
Source: miEAA, NPInter mature

microRNAs (14):
- hsa-miR-129-2-3p
- hsa-miR-129-5p
- hsa-miR-15b-5p
- hsa-miR-16-1-3p
- hsa-miR-195-3p
- hsa-miR-296-3p
- hsa-miR-34a-3p
- hsa-miR-34c-5p
- hsa-miR-424-5p
- hsa-miR-449a
- hsa-miR-449b-3p
- hsa-miR-497-3p
- hsa-miR-503-3p
- hsa-miR-744-3p

microRNA set: RP11-388M20.6
